# morphogenesis of an epithelial sheet

Organism: Homo sapiens
Source: Harmonizome dataset GO Biological Process Annotations 2023
Set type: biological process
Association: gene-biological process associations from curated gene annotations
Measurement: association by literature curation

The process in which the anatomical structures of an epithelial sheet are generated and organized. An epithelial sheet is a flat surface consisting of closely packed epithelial cells. (Gene Ontology, GO_0002011)

Genes (10):
- BMP7 (bone morphogenetic protein 7)
- TBX20 (T-box transcription factor 20)
- PALS1 (protein associated with LIN7 1, MAGUK p55 family member)
- SOX11 (SRY-box transcription factor 11)
- PHACTR4 (phosphatase and actin regulator 4)
- LIN7C (lin-7 cell polarity scaffold C)
- DLL4 (delta like canonical Notch ligand 4)
- BMP5 (bone morphogenetic protein 5)
- NOTCH1 (notch receptor 1)
- ARHGAP12 (Rho GTPase activating protein 12)

Link: http://amigo.geneontology.org/amigo/term/GO_0002011
